COG1-congenital disorder of glycosylation
Homo sapiens, GenCC gene-disease validity submissions

Identifier: MONDO:0012637

Genes (1):
- COG1 (component of oligomeric golgi complex 1): moderate (autosomal recessive, ClinGen) PMID:11980916 PMID:15932880; strong (autosomal recessive, Labcorp Genetics (formerly Invitae)) PMID:16537452 PMID:19008299; supportive (autosomal recessive, Orphanet) PMID:20301507; definitive (autosomal recessive, G2P)
